Gene group: Inhibitor of apoptosis (IAP)
Species: Drosophila melanogaster
Database: FlyBase gene groups
Identifier: FBgg0000064

Members (4):
Bruce, Det, Diap1, Diap2
